# late endosome to vacuole transport

Organism: Candida dubliniensis CD36
Source: Gene Ontology annotations
Aspect: biological process
Evidence codes: IEA electronic annotation

The directed movement of substances from late endosomes to the vacuole. In yeast, after transport to the prevacuolar compartment, endocytic content is delivered to the late endosome and on to the vacuole. This pathway is analogous to endosome to lysosome transport.

Genes annotated directly: acts upstream of or within, IEA (4):
CD36_54200 VPS22 VPS28 VPS36

Further genes annotated to more specific terms (7):
HSE1 SNF7 VPS2 VPS20 VPS24 VPS27 VPS4

Identifier: GO:0045324
Parent terms: is a vacuolar transport; is a vesicle-mediated transport
Child terms with annotated genes: late endosome to vacuole transport via multivesicular body sorting pathway (11)
